Factor: HMG20A (high mobility group 20A)
Species: Homo sapiens
Database: ChIP-Atlas target genes
Method: ChIP-seq peaks within 1 kb of the transcription start site, averaged over public experiments; at most 1,000 genes are listed

Genes ranked by mean peak score (1000):
NPAS4, SLC45A4, IQSEC3, XKR7, MTRNR2L2, CELSR3, FGA, HTR5A, MTRNR2L8, OSBPL6, GLRA1, VNN3P, HAL, SAXO2, EFL1, PIWIL2, RHBDD1, IRS1, RCL1, CPLX2, MANSC1, IL15RA, SNAP25, WDR74, SLC30A4,
CRLS1, SPINK1, ARSB, CCN2, KRTAP2-3, KRTAP3-1, SLC7A6, GRB7, CX3CL1, SSTR5, MBNL2, L1CAM, ANKS4B, CYB5R4, IL1RN, LGR5, APOB, CHGB, BARHL1, TRIM44, HP, UTP14C, RAB37, ETV4, C8A,
BLTP3B, KPNA7, HPR, C2, SRI, STAT3, HPCAL1, STMN3, CAPG, TMEM9, GFOD1, PACSIN2, KIFC3, UGT2B10, COL21A1, SST, AHSG, CHN2, ANKRD1, FOXA2, FAM107B, C4BPB, MAPK8IP2, DAGLB, PUS10,
PEX13, ARHGAP24, TIGD2, SORT1, PCK1, CYP7A1, DAAM1, NGEF, MYADM, HNMT, SLC25A36, SEMA4G, TRIM74, PKP4, TRIB1, SPATA2, CPVL, SELENOP, KRTAP5-7, ACSL5, AGT, UGT2A3, LOX, CCR6, SEPTIN9,
F2, UBA5, STX18, PTP4A1, SOWAHC, SEPTIN10, ANGPTL8, ITPK1, TANK, CA5A, NHLRC1, TNFSF4, NLRC4, OPLAH, EPHA10, GLT8D1, TF, KIAA0319L, FAM186A, RNF213, C3orf86P, CYP3A43, SEC14L4, DCHS1, GLTPD2,
FUT5, ACOX2, PPARGC1A, NPPB, AJUBA, MTF2, NR0B2, UAP1, FYB2, G6PC1, RASSF10, JAML, FABP1, DSP, IRF9, CADM2, FGL1, A2M, AHCY, SULT1A4, SULT1A3, PGC, NEURL2, CTSA, NRL,
DCAF11, STX16, DNPEP, OGDHL, UGT2B4, NFILZ, MC1R, VTN, SARM1, RBM45, APOA1, CCL20, ACSL1, TTC3, SLC2A14, LCK, SERPINA11, LRRC59, EXOC3L4, SP3, C3, SHANK2, NR1D1, TTI2, FGD4,
PLPPR1, NFKBIA, C4B_2, C4B, CUEDC1, NKD1, CBY3, DLC1, IGDCC3, NEDD9, H4C12, TCIRG1, MAOB, PEX3, AGMAT, ADAT2, LOC110384692, C4A, TMEM181, RBMS1, LMO7, NFE2L2, SLC51B, SIRT4, PLEKHM3,
SMLR1, PANK1, PCGF5, LHFPL5, NUF2, KANSL3, CCDC92B, HGD, GRAMD1A, PRKCZ, HES3, CDK5RAP1, SCRT1, ELMO1, EFNA1, DHRS3, CSTF1, AURKA, STAT1, RFFL, CYP8B1, TBL1X, IL7, H4C3, MTIF2,
DIPK2A, SLC39A3, SERPINA1, MIA2, SP5, NDUFAF1, LPAR6, KCNMB3, TRIM50, NME1-NME2, NME1, DDC, TTC39C, NDUFAF5, ESF1, TXNDC11, MOB4, SLC22A10, ZNF444, SRRM3, SLC26A1, PRMT5, NRSN1, GNG4, UNC80,
HSD17B4, ARHGAP45, APOA2, AGMO, ABCC6, FASTKD1, MXRA7, CIDEC, CFB, NR1I3, SERPINA10, FAM227B, DTWD1, UGT2B7, RMND5A, AIG1, MAPRE2, ABLIM1, SYN3, HPN, SERPINF1, POLR1H, CCL15, FNBP1, ASXL2,
GOT2, PTCHD4, SULT2A1, INHBE, ARSF, VAMP5, RASSF5, APOM, ANGPTL1, ZBTB38, CLDN14, DRG2, BAIAP2, NEU4, KDM1A, AKAP1, HAAO, SERPINA7, PLAAT5, HNF1A, SLC25A10, LRP10, TM4SF1, LYZ, HIGD1A,
VWC2L, TGFBR2, PTPRN, DPY19L4, AIFM2, NABP1, AURKAIP1, ARHGEF10L, TBC1D19, TMEM242, IFNGR1, GREB1, CHI3L2, RPS7, HAVCR1, CBS, COMMD2, ACTR3, HRG, SLC25A13, WNK4, SH3D19, FRA10AC1, AARS2, AMOTL2,
CRYGC, TMEM123, HSD17B11, GCKR, PRRT1B, DTD2, DDX1, CCNL1, ARCN1, ZCCHC3, TACO1, ELOVL6, IL13RA1, TRIP4, SLC19A3, CLVS1, GTF3C3, UNC93A, TRAPPC12, PKLR, HPCA, KCNH6, EFR3A, BDH1, LDLRAD4,
FILIP1L, CMSS1, SLC44A1, PRRG4, YAP1, C8B, TTC31, REPS1, RBM28, PI16, TSLIG3B, SOX6, TDRD7, ORAI3, SCARB1, CCDC107, WDR36, MNAT1, MGST2, FBXL18, RHOH, HMGN4, SPRY1, PAFAH2, VGF,
TNFRSF19, TM4SF5, DEPP1, CHPT1, TIPARP, PPP1R3C, LARP1, GSTA4, DNMT3A, ACVR1, CYTH1, SERPIND1, MYDGF, IL27, HIBCH, TEFM, KNG1, H4C11, CES1, FLOT1, RESF1, LDLR, HNRNPD, WTAP, SOD2,
TJAP1, RNASEH1, MRPS31, ACADM, NRSN2, IL1RAP, ZNF44, MPHOSPH6, GPR83, PPCDC, APOL1, DHCR7, NUFIP2, KCNK12, ZNRF1, SCRT2, ENPP3, DOP1B, TMCO6, SLC17A2, SF3A3, PDGFB, TMT1B, MRPL39, USPL1,
HMGB1, GPR39, C4BPA, RNF43, RNF19A, MTARC2, H4C15, H4C14, IPO4, ARRB1, USP17L5, USP17L30, USP17L29, USP17L28, USP17L27, USP17L26, USP17L25, USP17L24, ARL6IP1, TFF1, BHLHE40, ANK1, NUP153, GJA10, TXNIP,
TMBIM1, TATDN3, PLS1, NSL1, NAT8, MEIS1, SLC25A21, CFI, ZNF148, MED23, COPS7B, CBFA2T2, SMAD7, LFNG, IGSF23, HERPUD1, ACYP2, HBS1L, FRRS1L, DNAJC6, SMG1, DDX19B, ABCC2, EEIG1, ZC3H6,
PRDX1, LOC388282, GBE1, ZKSCAN2, NBR1, MBL2, DDAH2, CRH, C18orf63, ACSM2A, CERS6, SERPINB9, KRT18, TMEM230, MST1, SRARP, CRBN, SAA4, ITIH3, INTS12, GSTCD, DAXX, BPIFB2, CCDC83, KLB,
CHRM4, CCAR2, ADGRG3, PLOD2, GORASP2, F7, SYP, SH3PXD2A, GABARAPL1, CHRNB2, RRP7A, LCAT, KATNA1, GCNT2, RGPD8, RGPD6, RGPD5, FNDC4, CHGA, TK1, PHF10, ETFB, SLC22A9, PDE1C, IL6ST,
GPR6, FGG, DHDDS, SYBU, MARCHF4, FOSL2, WWP2, RMDN2, POLG, ADH6, IFT38, CDC14B, PLXNB1, NAPG, TUBGCP3, RNASET2, PYURF, PIGY, NCEH1, LGALS8, HERC3, DR1, TRIQK, FERMT1, CPOX,
MDC1, SERPINE1, SARDH, PYROXD2, TBC1D22A, TTR, SIRT5, FASTKD2, EEF2K, ADAP1, AAR2, SCFD1, KDM3A, CDC73, ORM2, UTP3, PGBD5, TIMM13, SLC7A11, SLC35A3, LTBR, EPS8L3, ZNF248, VRK2, TIGD1,
SUPT7L, SLC4A1AP, GSTO1, EIF4E2, TCAF2, SPPL2A, POLR2J3, NAB2, PPM1H, OPA1, DUS2, DDX28, BCAR3, LRRC37A3, GRM1, RPL38, COMMD1, ASPA, SH2B1, PARP4, COMT, ESYT3, STEAP2, SOWAHD, SCAND1,
PSMF1, NODAL, GOLGA6L2, DBI, C2orf76, ZC3H12D, PCK2, NQO2, SULT1A1, SNRPB2, PSMD3, MAD2L1BP, GTPBP2, NCOA7, MRPS18C, HELQ, GCFC2, ARID5B, VTA1, SIRT1, NMBR, TGIF1, SLC28A1, CLGN, TOB2,
TINAGL1, PIM1, EIF2D, CYBA, MAPK14, APOC3, SLC41A3, MSANTD3, ACSS1, SH3TC1, PARP2, GTF2B, CXCL8, CPNE9, SPATA12, SNX10, MMP24, ICAM1, FOXN2, ATP1B1, GINS1, CALM2, ZSCAN12, WDR11, TBL3,
SSUH2, RPL27, RAB17, NEK2, F11, CXCL13, BZW2, SLC25A45, RNF149, HSF4, GTF2H2C, GTF2H2, GPT2, UBE2Z, MYO18A, SLC33A1, NOTCH2NLC, ANKRD36C, ADH4, SMYD5, PC, IL32, CTNNB1, TMEM98, SCGN,
PRODH2, PFKM, PALM2AKAP2, HNF4G, CITED2, CDKN1A, VILL, TMEM140, CPHXL, TNFRSF21, MRPL45, ACE2, PDHB, KLHL20, STN1, RETSAT, POC1A, DSTYK, CWC25, AXIN2, RGPD2, RGPD1, RBBP5, HPX, DRC7,
CCNC, ACSM2B, TRUB1, NDUFS7, EPB41L4B, SCAND3, TRIAP1, SF3B6, FGFR4, FAM228B, FAM13A, APOA5, SSBP1, RFESD, PFDN4, FLRT3, UBE2B, RCAN1, LIN54, HECTD1, FTCDNL1, CDKL3, AP3B2, PHF8, MDP1,
GDAP1, FZD5, PDE11A, GFM1, ASAH1, ANPEP, PCYT2, JMY, HOXA3, FITM2, U2SURP, SOAT2, NTSR2, IDH1, INO80B, IFTAP, HSD17B2, C2CD5, AVPI1, ALDH3A2, TAF3, SHF, GSPT1, TRDMT1, SMARCD2,
PDE4D, NOL7, LONP2, ACACB, ABCC11, NIBAN1, SLC35F5, MREG, IKZF3, GGACT, APOH, ZNF114, PARL, MRPL58, RAD52, PIGF, GPCPD1, DTNA, CRIPT, CNPPD1, SPATS2L, SERPINF2, NOL11, MRPS2, MRPL53,
LEAP2, KIZ, CYB5A, PIERCE1, ALDOA, NIPSNAP1, GRM2, SLCO2A1, LOC101928764, GSN, DCAF10, PPARD, HUS1, POFUT3, ECT2, DENND2B, DEAF1, CCR7, C11orf91, ZNF843, UBAP2, MRGPRX3, ENKUR, BCL6, B4GALT3,
UMPS, IFI16, CDIP1, C17orf75, ALKBH3, WASHC2C, TJP2, SVIL, KLHL38, DNAJC19, DGKD, TDP2, TCFL5, SERPINA12, FRMD3, AKR1C4, ACOT13, UCHL5, RO60, APOC2, WASHC2A, SMIM26, MOGAT3, H4C4, CRB1,
CPB2, CENPA, PHACTR4, ZNF385B, VIL1, TRAPPC14, DNAJC22, ABHD12, MBD6, LIMS1, HES1, GFI1B, G6PC3, UCKL1, TRIM67, NDUFAB1, METTL21A, GAS2, DOK4, CTXN2, SPON2, SDCBP2, BOD1L1, ABCD3, TVP23B,
SSNA1, RPL10A, REP15, PCBP2, NIBAN2, IARS1, ANAPC2, ZNF184, MBNL1, CPT2, ATXN2L, ZNF362, SMG8, SLC12A5, NEMF, LBX2, CST5, BKGD, BLOC1S5, TMEM106B, POLD3, KIF21A, FRK, ARHGAP18, SPHK1,
RUSF1, MYO7A, FRG1, DENND5B, CPE, USP54, SAMD4B, PLCB1, MARCHF7, MAP2K3, IRF2, FAM120B, DUSP6, UROC1, TYMSOS, SNRPE, SHC2, SDHAF3, RFC1, PGAP3, PALMD, IRF2BPL, GIPC2, FUT6, ERBB2,
ARHGAP4, UGGT1, SLC24A1, S100P, S100A2, RAD54L2, NOMO3, NOMO1, INTS14, TRMT61B, SH3KBP1, RPL37, NMI, GTF2H2C_2, CRK, CHID1, ATF6, ARL14EP, A1BG, ZNF23, TNFAIP3, SAAL1, RFK, EBAG9, ZNF425,
ZNF398, SLC6A6, RAD23B, POLR3E, SACK1D, ADCY10, ACSL6, ZBTB40, NELFCD, NAGK, EAPP, CDKL4, TXNRD2, NBEAL1, FAM162A, EVI5, CCN5, MIX23, SRSF7, SCG3, RSU1, RHOJ, MYCBP2, DISC1, UPP1,
SLCO2B1, RAB14, GLYATL1, CP, APOF, ZNF846, VSNL1, TTC6, SPHK2, RPL18, MRPS35, KCTD18, GSDMD, GCNT3, FOXA1, FAHD2A, ANKAR, TMEM128, SEC14L1, NSUN5, MAPK8, KIF22, EEF1AKMT4-ECE2, EEF1AKMT4, DMTN,
CPN2, ASGR2, ALG3, ACSS3, SAR1B, PKD1L2, PIK3CA, MTR, MRPL38, CYP3A5, YARS1, DYNLT4, TAF1C, SLC7A6OS, S100PBP, PRMT7, MSL2, LDAH, FOXQ1, FAM177A1, DCP1A, CAVIN2, BTBD19, ASGR1, ZCCHC4
